# asbestosis

Organism: Homo sapiens
Source: Rat Genome Database disease ontology annotations
Evidence codes: EXP inferred from experiment; IAGP association of genotype and phenotype; IDA direct assay; IEP expression pattern; ISO sequence orthology

A pneumoconiosis caused by inhalation and retention of asbestos fibers.

Genes annotated directly (21):
- DDIT3 (DNA damage inducible transcript 3): EXP from CTD PMID:25324550
- HSPA5 (heat shock protein family A (Hsp70) member 5): EXP from CTD PMID:25324550
- GSTT1 (glutathione S-transferase theta 1): EXP from CTD PMID:17563610
- SPP1 (secreted phosphoprotein 1): EXP from CTD PMID:16221779
- CHIT1 (chitinase 1): IDA PMID:19347743
- IL1B (interleukin 1 beta): EXP from CTD PMID:8473757
- PRDX1 (peroxiredoxin 1): EXP from CTD PMID:22537621
- TNF (tumor necrosis factor): EXP from CTD PMID:20486865
- TPM4 (tropomyosin 4): EXP from CTD PMID:22537621
- CYP2E1 (cytochrome P450 family 2 subfamily E member 1): IEP PMID:20514434
- CLCA1 (chloride channel accessory 1): ISO PMID:17637221
- NOS2 (nitric oxide synthase 2): EXP from CTD PMID:12160931; ISO PMID:12051993; ISO PMID:12160931
- SERPINA1 (serpin family A member 1): EXP from CTD PMID:12368052
- PRDX2 (peroxiredoxin 2): EXP from CTD PMID:22537621
- ARG1 (arginase 1): EXP from CTD PMID:26699812
- ATF6 (activating transcription factor 6): EXP from CTD PMID:25324550
- TNC (tenascin C): IEP PMID:10950882
- NLRP3 (NLR family pyrin domain containing 3): EXP from CTD PMID:24142982
- EPHX1 (epoxide hydrolase 1): susceptibility, IAGP PMID:17159790
- GSTM1 (glutathione S-transferase mu 1): susceptibility, IAGP PMID:9055949
- CFD (complement factor D): EXP from CTD PMID:22832039

Identifier: DOID:10320
Synonyms: Asbestoses; Idiopathic Interstitial Pneumonitis - from Asbestos Exposure; Pulmonary Fibrosis - from Asbestos Exposure
Parent terms: is a pneumoconiosis
